# SERINC4

Organism: Homo sapiens
Source: miEAA, NPInter mature

microRNAs (2):
- hsa-miR-192-3p
- hsa-miR-215-5p
